microRNA set: GO0050884 neuromuscular process controlling posture
Species: Rattus norvegicus
Database: miEAA, miRWalk GO mature

microRNAs (1):
rno-miR-132-3p
